Organism: Rattus norvegicus
Source: Reactome, Enrichment Map gene sets
Note: members projected from human orthologs

Genes (33):
Top3a, Blm, Nbn, Rad51b, Xrcc2, Eme2, Kat5, Slx4, Rad51, Brca2, Exo1, Rad51ap1, Brip1, Spidr, Slx1b, Gen1, Fignl1, Brca1, Eme1, Xrcc3, Rmi1, Bard1, Mre11, Rad50, Palb2,
Wrn, Atm, Firrm, Rbbp8, Dna2, Mus81, Rmi2, Rad51c

Pathway: Resolution of D-Loop Structures
Identifier: 10186573
